# regulation of autophagy (GO:0010506)

Organism: Caenorhabditis elegans
Source: WormEnrichr library GO Biological Process AutoRIF
Set type: genes linked to the term through PubMed papers that mention both

Genes (87):
- aak-2 (5'-AMP-activated protein kinase catalytic subunit alpha-2)
- age-1 (Phosphatidylinositol 3-kinase age-1)
- ain-1 (ALG-1 INteracting protein)
- anmt-1 (Nicotinamide N-methyltransferase)
- apn-1 (Apurinic-apyrimidinic endonuclease)
- atfs-1 (Stress activated transcription factor atfs-1)
- atg-13 (Autophagy-related protein 13 homolog)
- atg-16.1 (Autophagic-related protein 16.1)
- atg-16.2 (Autophagic-related protein 16.2)
- atg-18 (Autophagy-related protein 18)
- atg-2 (Autophagy-related protein 2)
- atg-4.1 (Cysteine protease atg-4.1)
- atg-4.2 (Cysteine protease atg-4.2)
- atg-5 (Autophagy-related protein 5)
- bec-1 (Beclin homolog)
- cdc-48.1 (Transitional endoplasmic reticulum ATPase homolog 1)
- ced-10 (Ras-related protein ced-10)
- daf-12 (Nuclear hormone receptor HR3;Nuclear hormone receptor family member daf-12)
- daf-15 (Raptor N-terminal CASPase-like domain-containing protein)
- daf-16 (Forkhead box protein O)
- daf-18 (Phosphatidylinositol 3,4,5-trisphosphate 3-phosphatase and dual-specificity protein phosphatase daf-18)
- daf-2 (Insulin-like receptor subunit beta;Protein kinase domain-containing protein;receptor protein-tyrosine kinase)
- daf-3 (Smad protein daf-3)
- dkf-1 (Serine/threonine-protein kinase dkf-1)
- dnj-27 (DnaJ homolog subfamily C member 10;Thioredoxin domain-containing protein)
- eat-2 (Neuronal acetylcholine receptor subunit eat-2)
- egl-4 (cGMP-dependent protein kinase;cGMP-dependent protein kinase egl-4)
- elt-2 (Transcription factor elt-2)
- epg-2 (Ectopic P granules protein 2)
- epg-5 (Ectopic P granules protein 5)
- epg-6 (Ectopic P granules protein 6)
- epg-7 (Autophagy-related protein 11 C-terminal domain-containing protein)
- ero-1 (Endoplasmic oxidoreductin;Endoplasmic reticulum oxidoreductin-1)
- exc-9 (Cysteine-rich protein 1)
- exo-3 (DNA-(apurinic or apyrimidinic site) endonuclease;exodeoxyribonuclease III)
- hlh-30 (Helix-loop-helix protein 30)
- ikke-1 (Inhibitor of nuclear factor kappa-B kinase epsilon subunit homolog 1)
- ins-18 (INSulin related)
- ipla-2 (Intracellular phospholipase A2)
- lars-1 (Leucine--tRNA ligase)
- let-363 (Target of rapamycin homolog)
- lgg-1 (Protein lgg-1)
- lgg-2 (Protein lgg;Protein lgg-2)
- lin-35 (Retinoblastoma-like protein homolog lin-35)
- lipl-4 (Lipase lipl-4)
- maf-1 (Neural retina-specific leucine zipper protein)
- mafr-1 (Repressor of RNA polymerase III transcription MAF1)
- mdl-1 (Mad-like protein 1)
- mml-1 (BHLH domain-containing protein;Protein WBSCR14 homolog)
- mrpl-36 (Ribosomal protein)
- mtm-3 (Phosphatidylinositol-3,5-bisphosphate 3-phosphatase MTMR3)
- mxl-2 (Max-like protein homolog 2)
- nhr-49 (NR LBD domain-containing protein;Nuclear hormone receptor family member nhr-49)
- nhr-62 (NR LBD domain-containing protein;Nuclear hormone receptor family member nhr-62)
- nhr-80 (Nuclear hormone receptor family member nhr-80)
- nprl-2 (Nitrogen permease regulator 2)
- oxi-1 (Ubiquitin-protein ligase E3B)
- par-5 (14-3-3 domain-containing protein;14-3-3-like protein 1)
- pbs-3 (Proteasome subunit beta type-3)
- pbs-6 (Proteasome subunit beta type-1)
- pcm-1 (Protein-L-isoaspartate O-methyltransferase)
- pdr-1 (E3 ubiquitin-protein ligase parkin;RBR-type E3 ubiquitin transferase;Ubiquitin-like domain-containing protein)
- pgl-1 (Guanyl-specific ribonuclease pgl-1)
- pgl-3 (Guanyl-specific ribonuclease pgl-3)
- pha-4 (Defective pharyngeal development protein 4)
- prmt-1 (Protein arginine N-methyltransferase 1)
- rab-5 (small monomeric GTPase)
- rab-7 (Ras-related protein Rab-7a)
- rabx-5 (Rab5 GDP/GTP exchange factor)
- rheb-1 (GTP-binding protein Rheb homolog 1)
- rpl-37A (Large ribosomal subunit protein eL43)
- rpn-10 (26S proteasome non-ATPase regulatory subunit 4)
- rpn-6.1 (putative 26S proteasome regulatory subunit rpn-6.1)
- rpn-7 (26S proteasome non-ATPase regulatory subunit 6)
- rpn-9 (26S proteasome non-ATPase regulatory subunit 13)
- rpt-6 (26S proteasome regulatory subunit 8)
- sepa-1 (Protein sepa-1)
- sir-2.1 (NAD-dependent protein deacetylase sir-2.1)
- skn-1 (BZIP domain-containing protein;Protein skinhead-1)
- spr-4 (Suppressor of presenilin protein 4)
- spr-5 (Lysine-specific histone demethylase 1)
- sqst-1 (ZZ-type domain-containing protein)
- T12G3.6 (RWD domain-containing protein)
- tald-1 (Transaldolase)
- tcer-1 (Transcription elongation regulator 1;WW domain-containing protein)
- tomm-7 (Mitochondrial import receptor subunit TOM7 homolog)
- xbp-1 (X-box-binding protein 1)
